GO term: organelle disassembly
Species: Sus scrofa
Database: Gene Ontology annotations
Description: The disaggregation of an organelle into its constituent components.
Identifier: GO:1903008
Synonyms: organelle degradation
Parent terms: is a organelle organization; is a cellular component disassembly
Child terms with annotated genes: ribosome disassembly (32); cytoplasmic stress granule disassembly (6); spindle disassembly (3); cilium disassembly (5); Golgi disassembly (2); lipid droplet disassembly (5)
Aspect: biological process
Evidence codes: IEA electronic annotation

Genes annotated directly (2):
- KIF9 (kinesin family member 9): involved in, IEA
- DYRK3 (dual specificity tyrosine phosphorylation regulated kinase 3): involved in, IEA

Further genes annotated to more specific terms (51):
- KIF19 (kinesin family member 19)
- UFL1 (UFM1 specific ligase 1)
- RACK1 (receptor for activated C kinase 1)
- GIGYF2 (GRB10 interacting GYF protein 2)
- TRIP4 (thyroid hormone receptor interactor 4)
- LTN1 (listerin E3 ubiquitin protein ligase 1)
- SAYSD1 (SAYSVFN motif domain containing 1)
- RNF10 (ring finger protein 10)
- PRKAA2 (protein kinase AMP-activated catalytic subunit alpha 2)
- FAF2 (Fas associated factor family member 2)
- PTRH1 (peptidyl-tRNA hydrolase 1 homolog)
- ZNF598 (zinc finger protein 598, E3 ubiquitin ligase)
- NEMF (nuclear export mediator factor)
- DENR (density regulated re-initiation and release factor)
- KIF5B (kinesin family member 5B)
- TRIM21 (tripartite motif containing 21)
- RNF14 (ring finger protein 14)
- ABCE1 (ATP binding cassette subfamily E member 1)
- ASCC2 (activating signal cointegrator 1 complex subunit 2)
- AURKA (aurora kinase A)
- USP10 (ubiquitin specific peptidase 10)
- GCN1 (GCN1 activator of EIF2AK4)
- MTIF3 (mitochondrial translational initiation factor 3)
- RNF25 (ring finger protein 25)
- MTRFR (mitochondrial translation release factor in rescue)
- TRNT1 (tRNA nucleotidyl transferase 1)
- RRP7A (ribosomal RNA processing 7 homolog A)
- UFSP2 (UFM1 specific peptidase 2)
- AFG2B (AFG2 AAA ATPase homolog B)
- MRPL58 (mitochondrial ribosomal protein L58)
- ZFAND1 (zinc finger AN1-type containing 1)
- STX5 (syntaxin 5)
- PRKAA1 (protein kinase AMP-activated catalytic subunit alpha 1)
- HBS1L (HBS1 like translational GTPase)
- SPAST (spastin)
- VCP (valosin containing protein)
- PELO (pelota mRNA surveillance and ribosome rescue factor)
- ANKZF1 (ankyrin repeat and zinc finger peptidyl tRNA hydrolase 1)
- KLHDC10 (kelch domain containing 10)
- GFM2 (GTP dependent ribosome recycling factor mitochondrial 2)
- MRRF (mitochondrial ribosome recycling factor)
- ELAC1 (elaC ribonuclease Z 1)
- PLK3 (polo like kinase 3)
- PLIN2 (perilipin 2)
- MTRES1 (mitochondrial transcription rescue factor 1)
- DDRGK1 (DDRGK domain containing 1)
- PNPLA2 (patatin like phospholipase domain containing 2)
- HDAC6 (histone deacetylase 6)
- ASCC3 (activating signal cointegrator 1 complex subunit 3)
- PLIN3 (perilipin 3)
- CCDC66 (coiled-coil domain containing 66)
